Brain and/or spinal cord issue
Homo sapiens, Enrichr library DisGeNET

Set type: genes associated with a disease
Resource: https://www.disgenet.org

Genes (12):
SLC7A9, CEP290, PRKCSH, COL1A2, PROC, TP63, SEC63, TRPS1, ABCA12, PDGFRA, SLC3A1, COL1A1
